# Interleukin-6 signaling

Organism: Homo sapiens
Source: Harmonizome dataset Reactome Pathways
Set type: pathway
Association: protein-pathway associations from curated pathways
Measurement: association by literature curation

Genes (11):
IL6ST JAK2 PTPN11 STAT3 CBL IL6 SOCS3 TYK2 IL6R STAT1 JAK1

Link: http://www.reactome.org/PathwayBrowser/#/R-HSA-1059683
